# MOCS2

Organism: Homo sapiens
Source: miEAA, NPInter mature

microRNAs (101):
hsa-miR-374a-3p, hsa-miR-193b-3p, hsa-miR-212-5p, hsa-miR-548c-3p, hsa-miR-559, hsa-miR-568, hsa-miR-431-3p, hsa-miR-593-3p, hsa-miR-548d-3p, hsa-miR-17-3p, hsa-miR-1301-3p, hsa-miR-369-3p, hsa-miR-302c-3p, hsa-miR-1197, hsa-miR-501-3p, hsa-miR-548w, hsa-miR-590-3p, hsa-miR-944, hsa-miR-660-5p, hsa-miR-186-3p, hsa-miR-16-2-3p, hsa-miR-548k, hsa-miR-146a-3p, hsa-miR-212-3p, hsa-miR-449c-3p,
hsa-miR-2115-3p, hsa-miR-4265, hsa-miR-145-3p, hsa-miR-1299, hsa-miR-340-5p, hsa-miR-877-3p, hsa-miR-876-3p, hsa-miR-548h-5p, hsa-miR-545-3p, hsa-miR-376a-5p, hsa-miR-2278, hsa-miR-34c-3p, hsa-miR-1236-3p, hsa-miR-300, hsa-miR-3140-3p, hsa-miR-582-3p, hsa-miR-449b-3p, hsa-miR-548j-5p, hsa-miR-3064-3p, hsa-miR-4277, hsa-miR-23b-3p, hsa-miR-374c-5p, hsa-miR-130a-3p, hsa-miR-889-3p, hsa-miR-381-3p,
hsa-miR-1307-3p, hsa-miR-23a-3p, hsa-miR-2054, hsa-miR-375-3p, hsa-miR-516b-3p, hsa-miR-149-3p, hsa-miR-548a-5p, hsa-miR-655-3p, hsa-miR-34b-3p, hsa-miR-138-2-3p, hsa-miR-3120-3p, hsa-miR-656-3p, hsa-miR-34a-3p, hsa-miR-195-3p, hsa-miR-4296, hsa-miR-3143, hsa-miR-139-3p, hsa-miR-1910-5p, hsa-miR-561-3p, hsa-miR-6504-3p, hsa-miR-548u, hsa-miR-587, hsa-miR-1183, hsa-miR-148b-3p, hsa-miR-374b-3p,
hsa-miR-3167, hsa-miR-4322, hsa-miR-5590-3p, hsa-miR-548b-3p, hsa-miR-155-3p, hsa-miR-224-5p, hsa-miR-548l, hsa-miR-449a, hsa-miR-28-3p, hsa-miR-205-3p, hsa-miR-342-3p, hsa-miR-410-3p, hsa-miR-622, hsa-miR-335-3p, hsa-miR-126-3p, hsa-miR-384, hsa-miR-629-3p, hsa-miR-1224-3p, hsa-miR-345-5p, hsa-miR-632, hsa-miR-516a-3p, hsa-miR-543, hsa-miR-3119, hsa-miR-548i, hsa-miR-144-3p,
hsa-miR-5195-3p
